# proline transport

Organism: Homo sapiens
Source: Harmonizome dataset GO Biological Process Annotations 2015
Set type: biological process

The directed movement of proline, pyrrolidine-2-carboxylic acid, into, out of or within a cell, or between cells, by means of some agent such as a transporter or pore. (Gene Ontology, GO_0015824)

Genes (9):
- SLC1A4 (solute carrier family 1 member 4)
- SLC36A1 (solute carrier family 36 member 1)
- SLC36A2 (solute carrier family 36 member 2)
- SLC36A3 (solute carrier family 36 member 3)
- SLC36A4 (solute carrier family 36 member 4)
- SLC6A15 (solute carrier family 6 member 15)
- SLC6A17 (solute carrier family 6 member 17)
- SLC6A20 (solute carrier family 6 member 20)
- SLC6A7 (solute carrier family 6 member 7)

Link: http://amigo.geneontology.org/amigo/term/GO:0015824
